GO term: brexanolone metabolic process
Species: Mus musculus
Database: Gene Ontology annotations
Description: The chemical reactions and pathways by which living organisms transform brexanolone.
Identifier: GO:0062173
Synonyms: allopregnanolone metabolic process; allopregnanolone metabolism; allotetrahydroprogesterone metabolic process; allotetrahydroprogesterone metabolism; brexanolone metabolism
Parent terms: is a steroid metabolic process; is a ketone metabolic process
Child terms with annotated genes: brexanolone catabolic process (1)
Aspect: biological process
Evidence codes: ISO sequence orthology; ISS sequence or structural similarity

Genes annotated directly (1):
- Hsd17b10 (hydroxysteroid (17-beta) dehydrogenase 10): involved in, ISS; ISO

Further genes annotated to more specific terms (1):
Hsd17b6
